Organism: Drosophila melanogaster
Source: FlyEnrichr library GO Biological Process GeneRIF
Set type: genes linked to the term through PubMed papers that mention both

Genes (24):
oc, Lkb1, salm, N, ap, shep, Rh6, Fer2LCH, Rh5, mud, TrpA1, pros, chinmo, hpo, yki, toy, lbe, Fer1HCH, nerfin-1, wts, NetB, NetA, grn, sbr

Set: ventral cord development (GO:0007419)
